Gene list: SW1271
Species: Homo sapiens
Database: Harmonizome dataset Sanger Dependency Map Cancer Cell Line Proteomics
Description: cell line derived from Small Cell Lung Carcinoma Tumour (Cell Model Passports, SIDM01156)
Link: https://cellmodelpassports.sanger.ac.uk/passports/SIDM01156
Set type: cell line
Association: gene-cell line associations by differential expression of genes across cell lines
Measurement: protein expression by mass spectrometry

Higher abundance (99):
- ZC3H14 (zinc finger CCCH-type containing 14)
- SRSF6 (serine and arginine rich splicing factor 6)
- CMSS1 (cms1 ribosomal small subunit homolog)
- EBNA1BP2 (EBNA1 binding protein 2)
- DDX27 (DEAD-box helicase 27)
- PRC1 (protein regulator of cytokinesis 1)
- UBAC2 (UBA domain containing 2)
- NOP56 (NOP56 ribonucleoprotein)
- DHX15 (DEAH-box helicase 15)
- SCCPDH (saccharopine dehydrogenase (putative))
- KRR1 (KRR1 small subunit processome component)
- TIMM10B (translocase of inner mitochondrial membrane 10B)
- PRPF40A (pre-mRNA processing factor 40A)
- AHCTF1 (AT-hook containing transcription factor 1)
- EPN3 (epsin 3)
- ENDOG (endonuclease G)
- RAB5A (RAB5A, member RAS oncogene family)
- C20orf204 (chromosome 20 open reading frame 204)
- EFTUD2 (elongation factor Tu GTP binding domain containing 2)
- ZFR (zinc finger RNA binding protein)
- PRP4K (pre-mRNA processing factor kinase PRP4K)
- CDC5L (cell division cycle 5 like)
- FUBP3 (far upstream element binding protein 3)
- COX7A2 (cytochrome c oxidase subunit 7A2)
- RRS1 (regulator of ribosome synthesis 1)
- DIMT1 (DIM1 rRNA methyltransferase and ribosome maturation factor)
- IDH3B (isocitrate dehydrogenase (NAD(+)) 3 non-catalytic subunit beta)
- RALYL (RALY RNA binding protein like)
- EMG1 (EMG1 N1-specific pseudouridine methyltransferase)
- KIF20B (kinesin family member 20B)
- SAFB2 (scaffold attachment factor B2)
- RDH14 (retinol dehydrogenase 14)
- SNRNP200 (small nuclear ribonucleoprotein U5 subunit 200)
- RRP9 (ribosomal RNA processing 9, U3 small nucleolar RNA binding protein)
- KRT9 (keratin 9)
- KIF22 (kinesin family member 22)
- BCAS2 (BCAS2 pre-mRNA processing factor)
- U2SURP (U2 snRNP associated SURP domain containing)
- PRPF6 (pre-mRNA processing factor 6)
- BRIX1 (biogenesis of ribosomes BRX1)
- HMG20A (high mobility group 20A)
- CWF19L2 (CWF19 like cell cycle control factor 2)
- NIP7 (nucleolar pre-rRNA processing protein NIP7)
- YARS2 (tyrosyl-tRNA synthetase 2)
- HNRNPU (heterogeneous nuclear ribonucleoprotein U)
- NOL11 (nucleolar protein 11)
- MATR3 (matrin 3)
- DMD (dystrophin)
- FAF2 (Fas associated factor family member 2)
- LRRC7 (leucine rich repeat containing 7)
- SNRNP40 (small nuclear ribonucleoprotein U5 subunit 40)
- REXO4 (RNA exonuclease 4)
- GHDC (GH3 domain containing)
- DKC1 (dyskerin pseudouridine synthase 1)
- SRSF7 (serine and arginine rich splicing factor 7)
- HNRNPL (heterogeneous nuclear ribonucleoprotein L)
- RACGAP1 (Rac GTPase activating protein 1)
- AKAP8 (A-kinase anchoring protein 8)
- JCAD (junctional cadherin 5 associated)
- PWP1 (PWP1 homolog, endonuclein)
- NFRKB (nuclear factor related to kappaB binding protein)
- NOL7 (nucleolar protein 7)
- MT-CO2 (mitochondrially encoded cytochrome c oxidase II)
- HNRNPH1 (heterogeneous nuclear ribonucleoprotein H1)
- TMEM123 (transmembrane protein 123)
- TIMM22 (translocase of inner mitochondrial membrane 22)
- TRA2A (transformer 2 alpha homolog)
- OCIAD1 (OCIA domain containing 1)
- WDR43 (WD repeat domain 43)
- IDH3A (isocitrate dehydrogenase (NAD(+)) 3 catalytic subunit alpha)
- CRNKL1 (crooked neck pre-mRNA splicing factor 1)
- HEATR1 (HEAT repeat containing 1)
- ANKS6 (ankyrin repeat and sterile alpha motif domain containing 6)
- POLR3E (RNA polymerase III subunit E)
- RALY (RALY heterogeneous nuclear ribonucleoprotein)
- COX20 (cytochrome c oxidase assembly factor COX20)
- CNST (consortin, connexin sorting protein)
- NOP2 (NOP2 nucleolar protein)
- COXFA4 (cytochrome c oxidase associated subunit FA4)
- CENPP (centromere protein P)
- TADA1 (transcriptional adaptor 1)
- WDR12 (WD repeat domain 12)
- RSF1 (remodeling and spacing factor 1)
- CTNNBL1 (catenin beta like 1)
- RRP8 (ribosomal RNA processing 8)
- DDX47 (DEAD-box helicase 47)
- LOC101929355
- DNAJB6 (DnaJ heat shock protein family (Hsp40) member B6)
- CDKAL1 (CDKAL1 threonylcarbamoyladenosine tRNA methylthiotransferase)
- SVIP (small VCP interacting protein)
- PTBP1 (polypyrimidine tract binding protein 1)
- PRPF19 (pre-mRNA processing factor 19)
- BCLAF1 (BCL2 associated transcription factor 1)
- SF3B6 (splicing factor 3b subunit 6)
- NOP58 (NOP58 ribonucleoprotein)
- DDX10 (DEAD-box helicase 10)
- CLTB (clathrin light chain B)
- LOC105373020 (uncharacterized LOC105373020)
- BNIP1 (BCL2 interacting protein 1)

Lower abundance (99):
ABCB7, ABCD3, ABLIM1, ACTA2, AGAP3, ANKRD30B, ANP32E, APPL2, ARFGAP2, ARID1B, ARL6IP4, ASF1A, ATF7IP, ATP6V1A, ATP6V1B2, ATP6V1E1, BAG1, BDH2, BROX, CAMSAP2, CCDC93, CDK5R2, CFAP36, CHURC1, CIAPIN1,
CLCN6, CNPY4, COQ6, CORO7, CRELD2, CRIP2, DAP, DBR1, DOCK2, DPP7, ELMOD2, ENAH, FOSL2, GCFC2, GMPPA, GPN1, GPSM1, GPT2, GTF2A2, GUK1, HOXC10, IFT122, IMPA1, IRF3, ISOC2,
KIF13A, KRT80, LAGE3, LIG1, MTAP, MVD, MZT2B, NIT1, NKPD1, OGFOD1, OSBP2, OSBPL2, PBK, PDCL, PDZD8, PIK3C3, PPM1A, PPP1R14B, PROSER2, PTPRC, PTPRN2, RABGEF1, RABL6, RBM33, RBX1,
RNA5SP422, RNF138, SERF2, SH3BGRL, SLFN11, SMG9, SORBS3, SUPT4H1, SZRD1, TAB1, TBC1D9B, TP53RK, TPRN, TRIM21, TRIM3, TRIM33, TSEN34, TSNAX, UBE2R2, VPS26B, ZBTB38, ZNF217, ZNF385A, ZNF687
